Organism: Drosophila melanogaster
Source: Alliance of Genome Resources disease annotations
Evidence codes: IEA electronic annotation

Associated genes (2):
- cathD (cathepsin D): implicated via orthology, IEA based on CTSD (Hsa), Ctsd (Mmu)
- CG10104 (uncharacterized protein): implicated via orthology, IEA based on CTSD (Hsa), Ctsd (Mmu)

Disease: neuronal ceroid lipofuscinosis 10
A neuronal ceroid lipofuscinosis that has material basis in homozygous or compound heterozygous mutation in the CTSD gene on chromosome 11p15.
Identifier: DOID:0110725
Synonyms: cathepsin D deficiency; Ceroid Lipofuscinosis, Neuronal, Cathepsin D-Deficient; CLN10; congenital neuronal ceroid lipofuscinosis; CTSD-RELATED DISORDER; neuronal ceroid lipofuscinosis due to cathepsin D deficiency
Parent terms: is a autosomal recessive disease; is a neuronal ceroid lipofuscinosis
